# regulation of triglyceride catabolic process

Organism: Homo sapiens
Source: Harmonizome dataset GO Biological Process Annotations 2023
Set type: biological process
Association: gene-biological process associations from curated gene annotations
Measurement: association by literature curation

Any process that modulates the frequency, rate, or extent of the chemical reactions and pathways resulting in the breakdown of triglyceride. (Gene Ontology, GO_0010896)

Genes (11):
APOA4, APOA5, AADAC, APOC2, APOC3, ABHD5, PNPLA2, SORL1, PLIN5, GPLD1, DAGLB

Link: http://amigo.geneontology.org/amigo/term/GO_0010896
